Organism: Mus musculus
Source: Rat Genome Database disease ontology annotations
Evidence codes: IGI genetic interaction; ISO sequence orthology

Genes annotated directly (14):
- Gp6 (glycoprotein 6 platelet): ISO PMID:24325877
- F3 (coagulation factor III, tissue factor): ISO PMID:19535796
- Cfi (complement component factor i): ISO PMID:18557729; ISO from ClinVar PMID:25741868
- Cpb2 (carboxypeptidase B2): ISO PMID:17327284
- C3 (complement component 3): treatment, ISO PMID:11532096
- Cfh (complement component factor h): ISO PMID:18557729
- Itgb3 (integrin beta 3): ISO PMID:18234279
- Adamts13 (ADAM metallopeptidase with thrombospondin type 1 motif 13): ISO from CTD PMID:14625834; ISO PMID:41915891
- Vegfa (vascular endothelial growth factor A): ISO from CTD PMID:22808199
- Fgg (fibrinogen gamma chain): ISO PMID:17038160
- Mthfr (methylenetetrahydrofolate reductase): susceptibility, ISO PMID:19448163
- Vwf (Von Willebrand factor): IGI PMID:20439183 | disease progression, ISO PMID:21153061
- Nos2 (nitric oxide synthase 2, inducible): ISO PMID:10908153
- Nos3 (nitric oxide synthase 3, endothelial cell): ISO PMID:10908153

Further genes annotated to more specific terms (81):
- Cd40lg (CD40 ligand)
- Cfb (complement factor B)
- H2-Eb1 (histocompatibility 2, class II antigen E beta)
- Il4 (interleukin 4)
- Cd46 (CD46 antigen, complement regulatory protein)
- Cd86 (CD86 antigen)
- Prf1 (perforin 1 (pore forming protein))
- Fcgr4 (Fc receptor, IgG, low affinity IV)
- F2 (coagulation factor II)
- Socs1 (suppressor of cytokine signaling 1)
- Dock8 (dedicator of cytokinesis 8)
- Gp9 (glycoprotein 9 platelet)
- C2 (complement C2)
- Alb (albumin)
- Tnfrsf13b (tumor necrosis factor receptor superfamily, member 13b)
- Fcgr2b (Fc receptor, IgG, low affinity IIb)
- Slc35a2 (solute carrier family 35 (UDP-galactose transporter), member A2)
- Il1b (interleukin 1 beta)
- Fos (Fos proto-oncogene, AP-1 transcription factor subunit)
- Pkd1 (polycystin 1, transient receptor potential channel interacting)
- Mir130a (microRNA 130a)
- Baat (bile acid-Coenzyme A: amino acid N-acyltransferase)
- Tgfb1 (transforming growth factor, beta 1)
- Gstt1 (glutathione S-transferase, theta 1)
- C3ar1 (complement component 3a receptor 1)
- Abcc2 (ATP-binding cassette, sub-family C member 2)
- Tnf (tumor necrosis factor)
- Lpin2 (lipin 2)
- Col4a5 (collagen, type IV, alpha 5)
- Nphp4 (nephronophthisis 4 (juvenile) homolog (human))
- Tmem67 (transmembrane protein 67)
- Cd40 (CD40 antigen)
- Dnmt3a (DNA methyltransferase 3A)
- Hp (haptoglobin)
- Lamb2 (laminin, beta 2)
- Tsen2 (tRNA splicing endonuclease subunit 2)
- Ikzf1 (IKAROS family zinc finger 1)
- Il6 (interleukin 6)
- Ccl3 (C-C motif chemokine ligand 3)
- Il18 (interleukin 18)
- Pla2r1 (phospholipase A2 receptor 1)
- Dnmt3b (DNA methyltransferase 3B)
- Cfhr2 (complement factor H-related 2)
- Mir409 (microRNA 409)
- Il1a (interleukin 1 alpha)
- Il10 (interleukin 10)
- Il1rl1 (interleukin 1 receptor-like 1)
- C1galt1c1 (C1GALT1-specific chaperone 1)
- Ap4m1 (adaptor-related protein complex AP-4, mu 1)
- Dpyd (dihydropyrimidine dehydrogenase)
- Col4a4 (collagen, type IV, alpha 4)
- Ptpn22 (protein tyrosine phosphatase, non-receptor type 22 (lymphoid))
- Pla2g7 (phospholipase A2, group VII (platelet-activating factor acetylhydrolase, plasma))
- Thbd (thrombomodulin)
- Dgke (diacylglycerol kinase, epsilon)
- Gp1ba (glycoprotein 1b, alpha polypeptide)
- Lrba (LPS-responsive beige-like anchor)
- Fas (Fas cell surface death receptor)
- Nfkb1 (nuclear factor of kappa light polypeptide gene enhancer in B cells 1, p105)
- Proc (protein C)
- Il1rn (interleukin 1 receptor antagonist)
- Col4a3 (collagen, type IV, alpha 3)
- Plat (plasminogen activator, tissue)
- Cfhr1 (complement factor H-related 1)
- Myh9 (myosin, heavy polypeptide 9, non-muscle)
- Pf4 (platelet factor 4)
- Nqo1 (NAD(P)H dehydrogenase, quinone 1)
- Tfpi (tissue factor pathway inhibitor)
- Smarcal1 (SNF2 related chromatin remodeling ATPase like 1)
- Mmachc (methylmalonic aciduria cblC type, with homocystinuria)
- Fcgr3 (Fc receptor, IgG, low affinity III)
- Il2 (interleukin 2)
- Gstm1 (glutathione S-transferase, mu 1)
- Ap3b1 (adaptor-related protein complex 3, beta 1 subunit)
- Cd36 (CD36 molecule)
- Ccl2 (C-C motif chemokine ligand 2)
- Mbl2 (mannose-binding lectin (protein C) 2)
- H2-Ab1 (histocompatibility 2, class II antigen A, beta 1)
- Itga2b (integrin alpha 2b)
- Pecam1 (platelet/endothelial cell adhesion molecule 1)
- Epo (erythropoietin)

Disease: Thrombotic Microangiopathies
Diseases that result in THROMBOSIS in MICROVASCULATURE. The two most prominent diseases are PURPURA, THROMBOTIC THROMBOCYTOPENIC; and HEMOLYTIC-UREMIC SYNDROME. Multiple etiological factors include VASCULAR ENDOTHELIAL CELL damage due to SHIGA TOXIN; FACTOR H deficiency; and aberrant VON WILLEBRAND FACTOR formation.
Identifier: DOID:9000326
Synonyms: thrombotic microangiopathy
Parent terms: is a thrombocytopenia
Child terms with annotated genes: hemolytic-uremic syndrome (47); Thrombocytopenic Purpura (52)
